Relations of Saccharomyces cerevisiae TTI1 in curated interaction databases, through Pathway Commons

TTI1 interacts with CCR4 (BioGRID) [PMID 29158339]; NAB2 (BioGRID) [PMID 19840948]; SRP54 (BioGRID) [PMID 21765803]; SSA1 (IntAct) [PMID 19536198]; SSA2 (IntAct) [PMID 19536198]; TTI2 (IntAct/BioGRID) [PMID 10688190, 16429126, 18719252].
TTI1 is in a complex with TTI2 (IntAct) [PMID 14681455].